GO Biological Process Annotations 2023
Organism: Homo sapiens
Source: Harmonizome
curated annotations of genes with biological processes

CNGB1 (ion channel modulating, G protein-coupled receptor signaling pathway)
PDGFRA, PDGFRB, VEGFA (VEGF-activated platelet-derived growth factor receptor signaling pathway; A series of molecular signals initiated by the binding of a vascular endothelial growth factor (VEGF) to a platelet-derived growth factor receptor (PDGFR) on the surface of a cell, and ending with regulation of a downstream cellular process, e.g. transcription. (Gene Ontology, GO_0038086))
ATF4 (positive regulation of transcription from RNA polymerase II promoter in response to oxidative stress; Any process that increases the frequency, rate or extent of transcription from an RNA polymerase II promoter as a result of a stimulus indicating the organism is under oxidative stress, a state often resulting from exposure to high levels of reactive oxygen species, e.g. superoxide anions, hydrogen peroxide (H2O2), and hydroxyl radicals. (Gene Ontology, GO_0036091))
AKAP13, CAV1, RAMP3, SRC (G protein-coupled receptor signaling pathway involved in heart process; An G-protein coupled receptor signaling pathway which contributes to a circulatory system process carried out by the heart. (Gene Ontology, GO_0086103))
POLR2I (maintenance of transcriptional fidelity during transcription elongation by RNA polymerase II; Suppression of the occurrence of transcriptional errors, such as substitutions and/or insertions of nucleotides that do not correctly match the template base, during the process of transcription elongation from an RNA polymerase II promoter. (Gene Ontology, GO_0001193))
CDC73, POLR2D (recruitment of 3'-end processing factors to RNA polymerase II holoenzyme complex; The process in which proteins required for 3'-end transcript processing become associated with the RNA polymerase II holoenzyme complex and the 3' end of a transcript. (Gene Ontology, GO_0034402))
ADIPOQ, CBL, CBLB, IFT20, PHF14 (regulation of platelet-derived growth factor receptor-alpha signaling pathway; Any process that modulates the frequency, rate or extent of platelet-derived growth factor receptor-alpha signaling pathway. (Gene Ontology, GO_2000583))
NCOA1 (regulation of transcription from RNA polymerase II promoter by galactose; Any process involving galactose that modulates the frequency, rate or extent of transcription from an RNA polymerase II promoter. (Gene Ontology, GO_0000431))
DNA2, FEN1, RNASEH1, RNASEH2A (DNA replication, removal of RNA primer; Removal of the Okazaki RNA primer from the lagging strand of replicating DNA, by a combination of the actions of DNA polymerase, DNA helicase and an endonuclease. (Gene Ontology, GO_0043137))
HIP1, HIP1R (positive regulation of platelet-derived growth factor receptor-beta signaling pathway)
FGFR2 (fibroblast growth factor receptor signaling pathway involved in orbitofrontal cortex development; The series of molecular signals generated as a consequence of a fibroblast growth factor-type receptor binding to one of its physiological ligands, which contributes to the progression of the orbitofrontal cortex over time from its initial formation until its mature state. (Gene Ontology, GO_0035607))
BMP2, BMP5, CILP, IGFBP5, INPPL1, NKX3-1 (negative regulation of insulin-like growth factor receptor signaling pathway; Any process that stops, prevents, or reduces the frequency, rate or extent of insulin-like growth factor receptor signaling. (Gene Ontology, GO_0043569))
LRP1, PTPN12, PTPN2 (negative regulation of platelet-derived growth factor receptor-beta signaling pathway; Any process that stops, prevents or reduces the frequency, rate or extent of platelet-derived growth factor receptor-beta signaling pathway. (Gene Ontology, GO_2000587))
NOG (fibroblast growth factor receptor signaling pathway involved in neural plate anterior/posterior pattern formation; The series of molecular signals generated as a consequence of a fibroblast growth factor receptor binding to one of its physiological ligands contributing to the anterior/posterior pattern of the neural plate. (Gene Ontology, GO_0060825))
PTPN18 (RNA polymerase III preinitiation complex assembly)
SMARCB1 (positive regulation of pseudohyphal growth by positive regulation of transcription from RNA polymerase II promoter)
GTF2E1, TAF8 (DNA-templated transcription open complex formation)
APLP1, LRPAP1, MRAP2 (negative regulation of adenylate cyclase-activating G protein-coupled receptor signaling pathway)
PWWP2A (regulation of transcriptional start site selection at RNA polymerase II promoter)
ATRX (regulation of telomeric RNA transcription from RNA pol II promoter; Any process that modulates the frequency, rate or extent of telomeric RNA transcription from RNA pol II promoter. (Gene Ontology, GO_1901580))
ADORA2A, ADORA3, GNAI2 (G protein-coupled adenosine receptor signaling pathway; The series of molecular signals generated as a consequence of a receptor binding to extracellular adenosine and transmitting the signal to a heterotrimeric G-protein complex to initiate a change in cell activity. (Gene Ontology, GO_0001973))
FOXA2, USF1, USF2 (regulation of transcription from RNA polymerase II promoter by glucose; Any process involving glucose that modulates the frequency, rate or extent of transcription from an RNA polymerase II promoter. (Gene Ontology, GO_0000430))
TGFB1 (transforming growth factor beta receptor signaling pathway involved in heart development)
BDNF, SLC2A4 (regulation of brain-derived neurotrophic factor receptor signaling pathway)
PFDN5 (RNA polymerase III assembly)
SMARCB1 (single stranded viral RNA replication via double stranded DNA intermediate; A viral genome replication where the template is single-stranded RNA (ssRNA), and which proceeds via a double stranded DNA (dsDNA) intermediate molecule. Viral genomic RNA is first reverse transcribed into dsDNA, which integrates into the host chromosomal DNA, where it is transcribed by host RNA polymerase II. (Gene Ontology, GO_0039692))
SETX (positive regulation of termination of DNA-templated transcription; Any process that increases the rate, frequency or extent of DNA-templated transcription termination, the process in which transcription is completed; the formation of phosphodiester bonds ceases, the RNA-DNA hybrid dissociates, and RNA polymerase releases the DNA. (Gene Ontology, GO_0060566))
CDT1, MAPK8 (regulation of DNA replication origin binding)
CC2D1A (negative regulation of snRNA transcription by RNA polymerase II)
FRS2, PTN, PTPRD, PTPRF, PTPRU, TRIO (transmembrane receptor protein tyrosine phosphatase signaling pathway; A series of molecular signals initiated by the binding of an extracellular ligand to a receptor on the surface of the target cell where the receptor possesses protein tyrosine phosphatase activity, and ending with regulation of a downstream cellular process, e.g. transcription. (Gene Ontology, GO_0007185))
